GO term: carboxypeptidase activity
Species: Xenopus tropicalis
Database: Gene Ontology annotations
Description: Catalysis of the hydrolysis of a single C-terminal amino acid residue from a polypeptide chain.
Identifier: GO:0004180
Parent terms: is a exopeptidase activity
Child terms with annotated genes: metallocarboxypeptidase activity (28); serine-type carboxypeptidase activity (4); cysteine-type carboxypeptidase activity (3)
Aspect: molecular function
Evidence codes: IBA biological aspect of ancestor; IEA electronic annotation

Genes annotated directly: enables, IEA (9):
cpo.2, cpe, ace2, cpa3, cpb1, cpn1, LOC105947369, lap3, cpa6

Genes annotated directly: enables, IBA (4):
- naaladl1 (N-acetylated alpha-linked acidic dipeptidase-like 1)
- naalad2 (N-acetylated alpha-linked acidic dipeptidase 2)
- folh1 (folate hydrolase (prostate-specific membrane antigen) 1)
- LOC100487005 (aminopeptidase NAALADL1)

Further genes annotated to more specific terms (26):
- ctsz (cathepsin Z)
- LOC100489361
- mindy2 (to MINDY lysine 48 deubiquitinase 2)
- cpxm1 (carboxypeptidase X (M14 family), member 1)
- LOC100490370 (carboxypeptidase O)
- agbl4 (AGBL carboxypeptidase 4)
- cpb2 (carboxypeptidase B2)
- ctsa (cathepsin A)
- agbl1 (AGBL carboxypeptidase 1)
- cpxm2 (carboxypeptidase X (M14 family), member 2)
- cpm (carboxypeptidase M)
- cpo.4 (carboxypeptidase O gene 4)
- cpd (carboxypeptidase D)
- mindy1 (MINDY lysine 48 deubiquitinase 1)
- scpep1 (serine carboxypeptidase 1)
- agbl2 (AGBL carboxypeptidase 2)
- cpvl (carboxypeptidase, vitellogenic-like)
- cpa1 (carboxypeptidase A1)
- agtpbp1 (ATP/GTP binding carboxypeptidase 1)
- klf7 (KLF transcription factor 7)
- bend5 (BEN domain containing 5)
- agbl3 (AGBL carboxypeptidase 3)
- agbl5 (AGBL carboxypeptidase 5)
- cpo (carboxypeptidase O gene 1)
- cpz (carboxypeptidase Z)
- prcp (prolylcarboxypeptidase)
